# pressure natriuresis

Organism: Macaca mulatta
Source: Gene Ontology annotations
Aspect: biological process
Evidence codes: ISS sequence or structural similarity

The process in which the volume of blood increases renal pressure and thereby results in both an increase in urine volume (diuresis) and an increase in the amount of sodium excreted in the urine (natriuresis).

Genes annotated directly (1):
- CYP4F11 (cytochrome P450 family 4 subfamily F member 11): involved in, ISS

Identifier: GO:0003095
Parent terms: is a renal system process; is a regulation of body fluid levels
